Organism: Sus scrofa
Source: Gene Ontology annotations
Aspect: biological process
Evidence codes: IEA electronic annotation; ISS sequence or structural similarity

Genes annotated directly (1):
- AMBP (alpha-1-microglobulin/bikunin precursor): involved in, ISS

Genes annotated directly: involved in, IEA (57):
A0A287ASH7, A0A8W4F7Q6, A0A8W4FJQ9, ALOX5AP, APOE, APOM, CAT, CLIC1, CLIC2, CP, CPHL1, CYGB, DUOX1, DUOX2, EPX, FABP1, GPX1, GPX2, GPX3, GPX4, GPX5, GPX6, GPX7, GPX8, GSR,
GSTA1, GSTK1, GSTO1, GSTO2, LPO, LTC4S, MGST1, MGST2, MPO, NXN, PRDX1, PRDX2, PRDX3, PRDX4, PRDX5, PRDX6, PRXL2A, PTGS1, PTGS2, PXDN, SELENOS, SELENOT, SESN1, SESN2, SRXN1,
TP53INP1, TPO, TXNRD1, TXNRD2, TXNRD3, UBIAD1, UPK3BL2

Further genes annotated to more specific terms (7):
- APOA4 (apolipoprotein A4)
- CCS (copper chaperone for superoxide dismutase)
- MB (myoglobin)
- MT3 (metallothionein 3)
- SOD1 (superoxide dismutase 1)
- SOD2 (superoxide dismutase 2)
- SOD3 (superoxide dismutase 3)

GO term: cellular oxidant detoxification
Any process carried out at the cellular level that reduces or removes the toxicity superoxide radicals or hydrogen peroxide.
Identifier: GO:0098869
Parent terms: is a cellular detoxification
Child terms with annotated genes: removal of superoxide radicals (9); cellular detoxification of hydrogen peroxide (1)
